# Pfeiffer syndrome type 3

Organism: Homo sapiens
Source: GenCC gene-disease validity submissions

Genes (1):
- FGFR2 (fibroblast growth factor receptor 2): supportive (autosomal dominant, Orphanet) PMID:20301628

Identifier: MONDO:0019661
